Louping ill virus (strain K): curated Gene Ontology annotations
Source: UniProt-GOA
Evidence codes: ISS sequence or structural similarity

ATP hydrolysis activity (molecular function, GO:0016887)
- P35765 (Genome polyprotein): enables, ISS

ribonucleoside triphosphate phosphatase activity (molecular function, GO:0017111)
- P35765: enables, ISS

extracellular region (cellular component, GO:0005576)
- P35765: located in, ISS

host cell cytoplasm (cellular component, GO:0030430)
- P35765: located in, ISS

host cell endoplasmic reticulum membrane (cellular component, GO:0044167)
- P35765: located in, ISS

host cell nucleus (cellular component, GO:0042025)
- P35765: located in, ISS

virion membrane (cellular component, GO:0055036)
- P35765: located in, ISS
